Organism: Homo sapiens
Source: Enrichr library Rummagene signatures
Set type: gene sets mined from supplementary tables of open-access papers
Resource: https://rummagene.com/

Labelled down (19):
ARHGAP24 ARNT CREB1 DIDO1 FOXP3 HOXD12 LMO2 NANOG NANOGP1 NANOGP8 PPARA RXRA SOX17 STAT3 TAL1 TBX5 TFCP2L1 TFE3 TWIST1

Set: PMC8493863-JEM 20210915 DataS1.xlsx-DOWN FILT Subclinical Vs ctrl-TF Name
Study: PMC8493863
